Organism: Homo sapiens
Source: miEAA, GO Annotations indirect mature

microRNAs (71):
hsa-miR-1199-5p, hsa-miR-548c-3p, hsa-miR-4693-3p, hsa-miR-26a-5p, hsa-miR-125a-5p, hsa-miR-6892-5p, hsa-miR-6761-5p, hsa-miR-7158-3p, hsa-miR-6079, hsa-miR-514a-3p, hsa-miR-3936, hsa-miR-4733-5p, hsa-miR-3680-3p, hsa-miR-6751-3p, hsa-miR-30a-5p, hsa-miR-6513-3p, hsa-miR-4676-3p, hsa-miR-8081, hsa-miR-6807-5p, hsa-miR-19a-5p, hsa-miR-6743-5p, hsa-miR-26b-5p, hsa-miR-103a-3p, hsa-miR-218-5p, hsa-miR-892c-3p,
hsa-miR-181b-5p, hsa-miR-3662, hsa-miR-4761-5p, hsa-miR-1301-3p, hsa-miR-4688, hsa-miR-4694-3p, hsa-miR-6828-5p, hsa-miR-671-5p, hsa-miR-34a-5p, hsa-miR-514b-3p, hsa-miR-222-3p, hsa-miR-146a-3p, hsa-miR-2052, hsa-miR-651-3p, hsa-miR-324-5p, hsa-miR-203b-3p, hsa-miR-221-3p, hsa-miR-6721-5p, hsa-miR-6830-5p, hsa-miR-548v, hsa-miR-486-3p, hsa-miR-3713, hsa-miR-6124, hsa-miR-4766-5p, hsa-miR-452-5p,
hsa-miR-3149, hsa-miR-181c-5p, hsa-miR-3658, hsa-miR-375-3p, hsa-miR-640, hsa-miR-19b-1-5p, hsa-miR-7856-5p, hsa-miR-496, hsa-miR-4262, hsa-miR-6504-3p, hsa-miR-6814-5p, hsa-miR-187-5p, hsa-miR-181a-5p, hsa-miR-657, hsa-miR-4736, hsa-miR-6869-5p, hsa-miR-16-5p, hsa-miR-19b-2-5p, hsa-miR-3169, hsa-miR-181d-5p, hsa-miR-1-3p

microRNA set: endosome fission (GO:0140285)
